microRNA set: OPN1LW
Species: Homo sapiens
Database: miEAA, miRTarBase mature

microRNAs (1):
- hsa-miR-335-5p
